# somite 1

Organism: Danio rerio
Source: Alliance of Genome Resources curated wild-type expression
Aspect: zebrafish anatomy

Anteriormost undifferentiated mesodermal component of early trunk segment or metamere, derived from paraxial mesoderm; forms the myotome, sclerotome and perhaps dermatome.

Genes expressed here (16):
- cyp26a1 (cytochrome P450 family 26 subfamily A member 1): (Segmentation:10-13 somites, RNA in situ) PMID:16790478
- dao.2 (D-amino acid oxidase, tandem duplicate 2): (Pharyngula:Prim-15, RNA in situ)
- fibinb (fin bud initiation factor b): (Segmentation:10-13 somites, RNA in situ) PMID:17196583
- foxc1a (forkhead box C1a): (Pharyngula:Prim-25, RNA in situ) PMID:25670796
- hoxb4a (homeobox B4a): (Segmentation:5-9 somites, RNA in situ) PMID:16860306
- hoxc8a (homeobox C8a): (Pharyngula:Prim-25, RNA in situ) PMID:17851529
- hspa12b (heat shock protein family A (Hsp70) member 12B): (Segmentation:14-19 somites, RNA in situ) PMID:16968741; (Segmentation:10-13 somites, RNA in situ) PMID:16968741
- myhz1.1 (myosin, heavy polypeptide 1.1, skeletal muscle): (Hatching:Long-pec, RNA in situ); (Hatching:Pec-fin, RNA in situ) PMID:24523292; 1 more
- myhz1.2 (myosin, heavy polypeptide 1.2, skeletal muscle): (Larval:Protruding-mouth, RNA in situ) PMID:24523292; (Hatching:Pec-fin, RNA in situ) PMID:24523292
- myod1 (myogenic differentiation 1): (Segmentation:1-4 somites, RNA in situ) PMID:16226737
- ptger2a (prostaglandin E receptor 2a (subtype EP2)): (Segmentation:10-13 somites, RNA in situ) PMID:34549801
- ripply1 (ripply transcriptional repressor 1): (Segmentation:1-4 somites, RNA in situ) PMID:27385009; (Segmentation:10-13 somites, RNA in situ) PMID:25725067
- ripply2 (ripply transcriptional repressor 2): (Segmentation:1-4 somites, RNA in situ) PMID:27385009
- sox11a (SRY-box transcription factor 11a): (Segmentation:14-19 somites, RNA in situ) PMID:10741422
- st8sia3 (ST8 alpha-N-acetyl-neuraminide alpha-2,8-sialyltransferase 3): (Pharyngula:Prim-15, RNA in situ) PMID:18265011
- tbx6 (T-box transcription factor 6): (Segmentation:10-13 somites, RNA in situ) PMID:25725067

Further genes annotated to more specific terms (1):
nr5a2

Identifier: ZFA:0000072
Parent terms: is a somite
Child terms with annotated genes: myotome somite 1 (1)
